resistance to chemicals: decreased (carboxin)
Saccharomyces cerevisiae S288C, Saccharomyces Genome Database phenotype annotations

Parent terms: is a resistance to chemicals: decreased

Genes whose perturbation gives this phenotype (3):
- SOD1 (superoxide dismutase SOD1): null, classical genetics PMID:16463173
- SOD2 (superoxide dismutase SOD2): null, classical genetics PMID:16463173
- VPH2 (Vph2p): null, classical genetics PMID:16463173
